Organism: Mus musculus
Source: Enrichr library MGI Mammalian Phenotype 2017
Set type: genes associated with a phenotype

Genes (11):
Abcg5, Apoc2, Apoe, Cav1, Col18a1, Cyp27a1, Ldlr, Lpin1, Lrp6, Cd36, Tra2b

Gene list: MP:0003975 increased circulating VLDL triglyceride level
